Organism: Homo sapiens
Source: Enrichr library CellMarker Augmented 2021
Set type: marker genes of a cell type
Resource: http://biocc.hrbmu.edu.cn/CellMarker/

Genes (100):
SH2D4A, ITGA2, ANXA8, KRT8, CLDN4, CAV1, C19orf33, ITGA3, KRT19, PSORS1C1, ATP6V0A4, DKK1, ITGB6, S100A14, HNRNPA1P33, KRT15, KRT87P, PHLDA2, LURAP1L, GJB3, LRRC8E, AJUBA, FGFBP1, ARHGEF28, SDC1,
KRT16, KRT18, PLEK2, OSMR, KRT86, ANXA2, NQO1, PPP1R13L, CARD10, PERP, IFNWP19, RHOD, MYOF, ARSJ, BCAR3, PTGES, NTN4, BTC, EDN1, KRT81, EGFR, FERMT1, MUC1, B3GNT3, A4GALT,
S100A16, LAMA3, PRSS22, KLF5, EFEMP1, KRT80, ITGB4, EVA1A, TSPAN1, TNFRSF12A, KRT7, TPBG, SFN, RIPK4, TACSTD2, TRIM16, ALDH1A3, KRT17, TRIM29, EPHA2, SRPX2, MST1R, ANXA8L1, S100A3, BAIAP2L1,
KRT8P18, TINAGL1, MET, LAMC2, GPR39, MISP, ADGRF4, PKP3, LAMB3, PADI1, PSCA, ALDH3A1, TM4SF1, EPS8L2, CLDN1, GPRC5A, S100A2, AMOTL2, SERINC2, GRB7, RAET1G, RND3, MSLN, SDC4, MYO1C

Gene set: Epithelial cell:Placenta
